decreased cerebrospinal fluid glucose level
Mus musculus, Mouse Genome Informatics, Mammalian Phenotype annotations of single-gene genotypes

less than the normal concentration of glucose in the cerebrospinal fluid

Identifier: MP:0031648
Synonyms: decreased CSF glucose concentration; decreased CSF glucose level; hypoglycorrhachia; reduced cerebrospinal fluid glucose level; reduced CSF glucose level
Parent terms: is a abnormal cerebrospinal fluid glucose level

Genes whose perturbation gives this phenotype (1):
- Slc2a1 (solute carrier family 2 (facilitated glucose transporter), member 1): Slc2a1<tm1Dcdv>/Slc2a1<+> PMID:16497725; Slc2a1<Rgsc200>/Slc2a1<+> PMID:31399478
